Set: Human adenovirus 36 E4 ORF3
Species: Homo sapiens
Database: Enrichr library Virus-Host PPI P-HIPSTer 2020
Set type: human proteins that interact, or are predicted to interact, with a virus or viral protein
Resource: http://phipster.org/

Genes (18):
- APP (amyloid beta precursor protein)
- B2M (beta-2-microglobulin)
- CD8A (CD8 subunit alpha)
- CTNNB1 (catenin beta 1)
- ELAVL1 (ELAV like RNA binding protein 1)
- ESR1 (estrogen receptor 1)
- FN1 (fibronectin 1)
- GRB2 (growth factor receptor bound protein 2)
- NPM1 (nucleophosmin 1)
- PFAS (phosphoribosylformylglycinamidine synthase)
- SQSTM1 (sequestosome 1)
- SRC (SRC proto-oncogene, non-receptor tyrosine kinase)
- SREK1 (splicing regulatory glutamic acid and lysine rich protein 1)
- STAT1 (signal transducer and activator of transcription 1)
- STAT3 (signal transducer and activator of transcription 3)
- SUMO2 (small ubiquitin like modifier 2)
- TP53 (tumor protein p53)
- TRIM28 (tripartite motif containing 28)
